ZMPSTE24
Homo sapiens, Enrichr library BioPlex 2017

Set type: proteins that physically interact with the named protein or belong to its complex
Resource: http://bioplex.hms.harvard.edu/

Genes (16):
- MED21 (mediator complex subunit 21)
- GJB7 (gap junction protein beta 7)
- TNFRSF17 (TNF receptor superfamily member 17)
- DEFB4A (defensin beta 4A)
- SLC18A1 (solute carrier family 18 member A1)
- SLC2A5 (solute carrier family 2 member 5)
- CYP1A1 (cytochrome P450 family 1 subfamily A member 1)
- GPR21 (G protein-coupled receptor 21)
- GTF2E2 (general transcription factor IIE subunit 2)
- SLC17A2 (solute carrier family 17 member 2)
- TMPRSS12 (transmembrane serine protease 12)
- FDPS (farnesyl diphosphate synthase)
- DUSP23 (dual specificity phosphatase 23)
- GDPD5 (glycerophosphodiester phosphodiesterase domain containing 5)
- RNF26 (ring finger protein 26)
- VAC14 (VAC14 component of PIKFYVE complex)
